Organism: Arabidopsis thaliana
Source: miEAA, miRBase Cluster precursor

microRNAs (3):
- ath-MIR156a
- ath-MIR862
- ath-MIR836

microRNA set: chr2 10634280 10718198
